Relations of Homo sapiens SPAG6 in MSigDB transcription factor motif sets, through Pathway Commons

SPAG6 has its expression controlled by ATF3; NHLH1; REPIN1; UBP1.